# HP_ABNORMAL_PULMONARY_VALVE_PHYSIOLOGY

Organism: Homo sapiens
Source: MSigDB 2026.2.Hs, Human Phenotype Ontology

Abnormal pulmonary valve physiology. Any functional anomaly of the pumonary valve. []

Members (181):
ABCA3, ACAD8, ADA, ADAMTS10, ADAMTS17, ADAMTS19, ADAMTSL2, ADK, AGO2, AMOTL1, ANKS6, ARHGAP31, ARPC4, ARSB, ATP11A, B3GLCT, B4GALT7, BAZ1B, BCOR, BMP2, BPTF, BRAF, BUB1B, BUD23, CACHD1,
CCDC22, CCDC32, CCNQ, CCT3, CDC42, CHD3, CHD7, CHST3, CIC, CILK1, CIROP, CIROZ, CLIP2, COL1A1, COL1A2, COL3A1, CREBBP, CUL3, DAND5, DAW1, DCHS1, DDX3X, DNAJC30, DNAL1, DPP9,
DPYSL5, DSG1, DSP, EFEMP2, EIF4H, ELN, ENPP1, EP300, FAM13A, FAT4, FBN1, FBXW11, FKBP6, FKTN, FLNA, FLT4, FOXF1, FRYL, G6PC3, GATA4, GATA6, GDF1, GGCX, GNPTAB, GPC3,
GTF2I, GTF2IRD1, GTF2IRD2, HIVEP2, HRAS, IGFBP7, INVS, ITPR1, KANSL1, KAT6A, KCNH1, KDM2B, KDM6A, KDM6B, KIF20A, KLHL20, KRAS, LEMD2, LIMK1, LRP4, LTBP2, LTBP3, LZTR1, MAP2K1, MAP2K2,
MAP3K7, MED16, METTL27, MGP, MLXIPL, MRAS, MUC5B, NCF1, NEK8, NEK9, NEXN, NF1, NIPBL, NOTCH1, NOTCH2, NPHP3, NRAS, NRXN1, OTUD5, PARN, PGAP1, PLD1, PLXND1, POLR3A, PPP1CB,
PSMD12, PTPN11, RAB23, RAD21, RAF1, RAP1B, RFC2, RIT1, RNF135, RNU5B-1, RPL27, RTEL1, SARDH, SFTPA1, SFTPA2, SFTPC, SGO1, SHOC2, SKIC3, SLC29A3, SLC6A1, SLC6A11, SMAD2, SMAD3, SMAD4,
SMAD6, SMARCA4, SMC3, SMC5, SOS1, SOS2, SOX17, SPRED1, SPRED2, STN1, STRA6, STX1A, TBCK, TBL2, TBX2, TBX5, TERC, TERT, TMEM270, TRA2B, TRAF7, VPS35L, VPS37D, WAC, WASHC5,
WNT4, YWHAZ, ZEB2, ZIC3, ZNF341, ZNF699

Exact source: HP:0031654
